Organism: Drosophila melanogaster
Source: FlyBase phenotype annotations (phenotypic class, or the anatomical structure affected)

Genes whose perturbation gives this phenotype (1):
- Dr (Drop): Dr<lacZ-Δ89> (embryonic stage 12) PMID:16929521; Dr<Δ68> (embryonic stage 12) PMID:16929521

Phenotype: embryonic basal procephalic longitudinal glial cell
Glial cell of the embryo that arises close to the boundary between the tritocerebrum and deutocerebrum (Hartenstein et al., 1998). There are only two or three of these cells early in stage 11, but they increase in number to around 20 by the end of stage 12 (Hartenstein et al., 1998). They spread out dorsally and ventrally, at the medial surface of the brain neuropil, reaching the precursor to the brain connective dorsally and the connectives joining the brain to the VNC ventrally (Hartenstein et al., 1998; Omoto et al., 2015). These cells become larval neuropil glia (Hartenstein et al., 1998).
Identifier: FBbt:00001247
Synonyms: BPLG cell
Parent terms: is a embryonic central brain glial cell
